Organism: Homo sapiens
Source: Enrichr library Orphanet Augmented 2021
Set type: genes associated with a disease
Resource: http://www.orphadata.org/

Genes (101):
PTN, ANK2, LRCH2, FERMT2, GPR161, FGF2, MAGED4, ZNF423, SMO, EML1, ANTXR1, ADGRL2, SYDE1, GFPT2, SGCB, FBN1, SMARCA1, FSTL1, FN1, IGDCC4, COL4A2, COL5A1, NES, GJA1, ADAMTSL1,
COL27A1, RASSF8, COL6A1, P3H3, DZIP1, NINL, FKBP10, TMEM47, COL11A1, CHN1, DPYSL3, CCN1, UCHL1, CLIP3, LARP6, FNDC4, KIRREL1, MMP16, MAP1B, GPR176, TLN2, AKAP12, ANGPTL2, PXDN, FBXL7,
TCEAL7, COL5A2, COL4A1, TENM3, COL1A1, ARHGEF25, TRPC4, ARHGEF17, DKK3, SH3PXD2B, FGFR1, SRPX, ADAMTS7, PTPRG, CDH11, TBC1D16, CPE, MAGED4B, SLIT2, PDZRN3, MMP2, LRP4, ADAMTS12, GLI3, IL17RD,
SCARA3, AMOTL2, COL6A2, GPC6, PCDH18, MFGE8, PHLDB1, KIF7, FZD7, NACAD, MFAP2, GLI2, CNN3, OLFML3, SFRP1, CRMP1, NLGN2, BOC, CDH2, CACNA2D1, THY1, OBSL1, FLNC, CHST3, MEIS3,
PCDHGB7

Set: Hartsfield syndrome ORPHA:2117
